# histidine ammonia-lyase activity

Organism: Pseudomonas aeruginosa PAO1
Source: Gene Ontology annotations
Aspect: molecular function
Evidence codes: IBA biological aspect of ancestor; IEA electronic annotation; IMP mutant phenotype

Catalysis of the reaction: L-histidine = trans-urocanate + NH4+.

Genes annotated directly (2):
- PA5093 (histidine/phenylalanine ammonia-lyase): enables, IBA
- hutH (histidine ammonia-lyase): enables, IMP PMID:4290562; IEA; IBA

Identifier: GO:0004397
Parent terms: is a ammonia-lyase activity
